Organism: Homo sapiens
Source: Harmonizome dataset TISSUES Text-mining Tissue Protein Expression Evidence Scores
Set type: tissue
Association: protein-tissue associations from automated text-mining of biomedical literature
Measurement: association by text-mining

Genes (235):
BMPR2, KCNA5, EDN1, SLC6A4, KCNF1, PCNA, NOX4, PDGFB, KCNG3, PDE5A, YOD1, BMP4, CLCN3, NFATC2, TRPC1, GUCY2C, NPR1, AKT1, TIMP2, KCNS3, CCND1, EDNRA, KCNG2, KCNS1, TRPC6,
HIF1A, NFAT5, LIMK2, CSN3, KCNK3, KCNMA1, BMPR1A, MAPK3, S100A4, ANO4, BMP2, UQCRFS1, ID1, MMP2, CASP3, SMAD2, IL1B, KCNV2, BMP7, KCNA2, HIF3A, TAGLN, SLC8A1, TGFB1, STAT3,
CAPN2, DECR1, ANO1, RYR3, CENPB, KCNA7, TRPC4, KCNA10, KCNA1, UTS2, NOS3, PPP1R12A, SERPINE1, DNTT, TPH1, SMAD9, KCNC4, PSMB6, ADCY2, BEST4, CCN2, SLC22A6, ELN, BAX, CAST,
TRPC3, ROCK1P1, KCNJ8, BMP6, TXNDC17, KCNMB1, LOXL2, BMPR1B, JUN, NFATC3, HMOX2, KCNC3, HMOX1, KCNJ14, CASR, CAMTA1, SP100, RYR1, ANO2, CACNA1H, ARHGEF2, ROCK1, LOXL1, CBLN2, FKBP1A,
APLN, SOD2, IPO7, LOXL3, ALOX15B, SRF, PPARG, PTGIR, KCNB1, SRC, BIRC5, OAZ2, PRKG1, SLC24A3, PTGS2, RBPJL, CACNA1G, CRIM1, PDE4C, PDE1C, LOXL4, PRKACA, ANO6, SMAD6, SPHK1,
ANO5, MIRLET7D, DACT1, EIF2AK3, CDKN1A, CYBA, WWP1, CAT, CFL2, NOTCH3, RAC3, FXYD1, RAC1, KLF5, KCNAB1, PRDX5, GZMM, MAPK14, TGFBR1, CRIP1, MIR21, PSMB1, TNF, CYP2J2, INSC,
CLIC4, MIR15B, MIR17, NOTCH4, CCDC34, AGER, DNAH8, LOX, KCNG1, ANXA1, IL13RA2, RACK1, CYP1B1, ADM, PDE1A, MIR100, KNG1, DSTN, ID3, HES5, PDE3B, STIM1, CREB1, SCN1B, MTOR,
SERPINA4, FOSB, CASP9, NT5C1A, EPHX2, TGFBR3, TLN1, TMOD4, POMGNT1, SKP2, PTEN, CAV1, ANGPT1, PAK1, CTBP1, MRTFA, NPPA, HPX, XCL1, METAP2, SGK1, TGM1, HSD11B2, TGFBR2, TLK2,
CLCNKB, BCL2, KCNAB2, OAZ1, MYH2, MCL1, S100A11, SMURF1, LSR, ID2, AATF, F2R, SMAD4, CDK2, BCL2L1, DYNC1I2, MMP9, MYL3, AKT2, HTR1A, FGF1, TNS1, CDKN1B, FOS, RGMB,
MBTPS1, FGF2, CCL2, ACE2, NR3C2, RAB1A, MME, KCNJ4, HYAL2, MAPK8

Gene list: pulmonary artery smooth muscle cell
